# PMC5189935-pmed.1002201.s013.xlsx-HR HER2- Amplification-17Q11 2 ERBB2

Organism: Homo sapiens
Source: Enrichr library Rummagene kinases
Set type: gene sets mined from supplementary tables of open-access papers
Resource: https://rummagene.com/

Genes (36):
SPAG5 TLCD1 SDF2 VMA12 VTN SLC46A1 FOXN1 PIPOX TRAF4 ALDOC TMEM97 SARM1 SLC13A2 SEZ6 DHRS13 LYRM9 PROCA1 PIGS UNC119 NEK8 FAM222B RAB34 NLK CRYBA1 RSKR
SEBOX ERAL1 SUPT6H PHF12 MYO18A POLDIP2 FLOT2 TNFAIP1 BLTP2 RPL23A IFT20

Study: PMC5189935
